# HSFY2 (heat shock transcription factor Y-linked 2)

Organism: Homo sapiens
Source: ChEA3 tissue library, lymphatic
Content: genes co-expressed with the factor in samples of this tissue

Co-expressed genes (300):
TSSK1B GS1-259H13.13 TRGV1 AC005779.2 H2BC1 VPS11 TRPC5OS AC009120.3 RP11-402G3.5 SUGT1P1 RP11-402G3.3 RP11-123K3.4 CXorf51B CD99P1 RP5-937E21.8 CATSPERZ ZNF518A CST13P RP11-505K9.4 SMURF2P1 RP11-141C7.2 RP11-111F5.5 RNASE11 TPTE RP11-382B18.5
HCG22 TUBA3C BMS1P4 MRPL35P3 CTD-2547E10.6 RP11-303G3.6 PDZK1P1 DEFB109D PGBD4P3 PFN1P4 RP1-172N19.1 RP11-392E22.5 ANKRD18CP BMS1P7 C16orf82 CTD-2313N18.7 ZBTB45P1 RP11-128B16.5 STRIP1 XX-FW81066F1.2 PPP1R2B ALG1L2 ENPP7P1 CTD-2666L21.1 MIPEPP3
HCG27 CSPG4P11 ARMH4 RP11-343C2.9 RP11-885B4.2 RP1-302G2.5 RP11-262H14.11 RNY4P13 DEFB109B CDIPTOSP SMIM2 RP3-465N24.5 GPR79P RPS21P4 RP11-343C2.7 NUPR2 WASHC2EP BMS1P3 RP13-33H18.1 NBPF5P RPL23AP53 NBPF1 FIGNL2 AC096579.13 RP11-84A14.6
CASP8AP2 RP11-574E24.3 PPP1R2 RP11-690I21.3 LA16C-306E5.2 FAM238A RFX4 RP11-795F19.5 TRIM26BP PFN1P3 FAM236A ALX3 AC010547.9 PARGP1 CTB-161M19.2 ADAM7 RP11-407P15.1 DCP1A TDH SPNS1 RP4-614O4.11 RP3-511B24.5 WASHC2FP RP11-73B2.6 AC007875.2
ANKRD20A5P AC004381.8 E2F4 GLUD1P2 CCDC179 CFAP99 CEP164P1 RP11-453E17.3 POLDIP2 AF011889.5 CCDC150P1 MRPS31P4 RP11-756A22.7 RP11-27I1.4 FUT4 OR7E47P RP11-1223D19.1 SERGEF HMGB3P20 GNRHR INHCAP AC016582.2 ATE1OSP ZFP90 NOL12
RP11-6B6.3 RP11-23J9.6 PPP1R2P1 TUBA3E ESRRAP2 POLR1HASP PAIP2 ABHD16A AC093642.5 NR2E3 CCDC196 SCAMP1 RP11-763B22.3 AC068279.3 LRRC7 RP11-322N21.2 SRP54-AS1 CSPG4P10 BBOF1 BMS1P2 THTPA RPL23AP87 RP11-43F13.1 AC092835.2 RP11-206L10.8
AC213203.1 PSPC1P1 RP1-37E16.12 CCDC180 AC130709.1 CSPG4P5 CSNK1G1 TRGV2 RP11-15H20.8 ERICH6 RP11-50E11.2 RIOX1 GAPDHS LINC00674 ULK4P2 CH17-478G19.2 NKAPP1 RP11-475I24.9 POM121L9P MRPS31P5 ZNF550 LRRC37BP1 FER1L5 RP11-23J9.7 TTC36
AC010980.2 SLC71A3P RP1-283E3.4 OR5BK1P MDP1 GCSHP3 PARG RP11-6L6.2 RP11-295P9.13 PFN1P8 WEE2 GFOD3P XXBAC-BPG32J3.20 RBBP4P2 RP3-461F17.3 PKD1L3 MRPL46 GOLGA8M INCA1 ANOS2P PRIM2 PCBP2 TMEM265 RP11-55J15.2 ZC3H10
GS1-600G8.4 UBE2Q2P1 EIF4ENIF1 RP11-104G3.2 RP11-458D21.5 LRRC77P CAPN3 SSUH2 BMS1 PLA2G15 KCNJ13 AC000095.12 RP11-369J21.13 RASA4DP SYNJ2BP-COX16 PDXDC2P RP11-249L12.1 LINC00680 ZNF718 SUGT1P3 RP11-346J10.2 AC007228.8 PDPK2P RP11-508N22.9 CCDC192
ATG101 PARP4P3 RP11-108M9.5 SPDYE18 KIZ PFN1P6 R3HDM2 RP11-495P10.10 ZNF512 PDPK1 PGAM2 PDPR OR7E126P FADD PDXDC1 IFT70B TEX21P NKX6-2 BRD3OS RPL7P42 MATN1 CHMP4A ST3GAL1P1 RPL23AP34 CCDC200
OR2C3 RP11-697N18.3 FGF11 ADAM20P1 SPEM1 ZNF705EP TMEM191A EMG1 RP11-611O2.3 ADRB3 RP11-141C7.5 C6orf47 JRK ZNF629 PRM2 CH17-270A2.2 ACYP2 PAGE2B RAB28P5 RP13-726E6.2 RP11-69H7.2 FAM187A ZNF154 RP11-113D6.10 ERVK3-1
RP11-403I13.9 STPG4 TSTD3P AC008132.13 KIF27 NBDY RP11-192I24.1 NEURL4 SULT1A2 SEC22B RP11-1223D19.2 FAM182B PIGBOS1 LIAT1 VMA12 RPSAP41 RP11-643G16.4 TSGA10IP AC023908.1 TBC1D14 SAPCD1 RP11-403I13.4 OVCA2 IMPA1P1 AGAP10P
